Gene set: Primary Focal Segmental Glomerulosclerosis FSGS Mus musculus WP2573
Species: Mus musculus
Database: Enrichr library WikiPathways 2016
Set type: genes taking part in a curated pathway
Resource: http://www.wikipathways.org/index.php/Download_Pathways

Genes (68):
- Kirrel3 (kirre like nephrin family adhesion molecule 3)
- Tlr4 (toll-like receptor 4)
- Lrp6 (low density lipoprotein receptor-related protein 6)
- Scarb2 (scavenger receptor class B, member 2)
- Mki67 (antigen identified by monoclonal antibody Ki 67)
- Nphs2 (nephrosis 2, podocin)
- Camk2b (calcium/calmodulin-dependent protein kinase II, beta)
- CTSV
- Col4a3 (collagen, type IV, alpha 3)
- Cdkn1b (cyclin dependent kinase inhibitor 1B)
- Col4a4 (collagen, type IV, alpha 4)
- Cdkn1a (cyclin dependent kinase inhibitor 1A)
- Vim (vimentin)
- Plaur (plasminogen activator, urokinase receptor)
- Krt8 (keratin 8)
- Lrp5 (low density lipoprotein receptor-related protein 5)
- Fyn (Fyn proto-oncogene, Src family tyrosine kinase)
- Vtn (vitronectin)
- Tln1 (talin 1)
- Smarcal1 (SNF2 related chromatin remodeling ATPase like 1)
- Akt1 (Akt serine/threonine kinase 1)
- Synpo (synaptopodin)
- Kirrel2 (kirre like nephrin family adhesion molecule 2)
- Itgb4 (integrin beta 4)
- Ptk2 (PTK2 protein tyrosine kinase 2)
- Itga3 (integrin alpha 3)
- Myh9 (myosin, heavy polypeptide 9, non-muscle)
- Pax2 (paired box 2)
- Lamb2 (laminin, beta 2)
- Fat1 (FAT atypical cadherin 1)
- Dnm1 (dynamin 1)
- Utrn (utrophin)
- Vcl (vinculin)
- Cd2ap (CD2-associated protein)
- Cr1l (complement C3b/C4b receptor 1 like)
- Mme (membrane metallo endopeptidase)
- Dag1 (dystroglycan 1)
- Notch1 (notch 1)
- Cdk5rap2 (CDK5 regulatory subunit associated protein 2)
- Cldn1 (claudin 1)
- Cd151 (CD151 antigen)
- Cdh2 (cadherin 2)
- Plcg1 (phospholipase C, gamma 1)
- Irf6 (interferon regulatory factor 6)
- Itgb3 (integrin beta 3)
- Lama5 (laminin, alpha 5)
- Trpc6 (transient receptor potential cation channel, subfamily C, member 6)
- Inf2 (inverted formin, FH2 and WH2 domain containing)
- Wt1 (WT1 transcription factor)
- Myo1e (myosin IE)
- Ilk (integrin linked kinase)
- Ptpro (protein tyrosine phosphatase receptor type O)
- Ywhaq (tyrosine 3-monooxygenase/tryptophan 5-monooxygenase activation protein theta)
- Nphs1 (nephrosis 1, nephrin)
- Itgav (integrin alpha V)
- Tgfb1 (transforming growth factor, beta 1)
- Lmx1b (LIM homeobox transcription factor 1 beta)
- Pcna (proliferating cell nuclear antigen)
- Plce1 (phospholipase C, epsilon 1)
- Jag1 (jagged 1)
- Ctnnb1 (catenin beta 1)
- Col4a5 (collagen, type IV, alpha 5)
- Itgb1 (integrin beta 1 (fibronectin receptor beta))
- Agrn (agrin)
- Lims1 (LIM and senescent cell antigen-like domains 1)
- Cd80 (CD80 antigen)
- Dkk1 (dickkopf WNT signaling pathway inhibitor 1)
- Nck1 (non-catalytic region of tyrosine kinase adaptor protein 1)
